decreased protein localization to nucleus during cellular response to osmotic stress
Schizosaccharomyces pombe, PomBase single-locus phenotype annotations

A cell phenotype observed in the vegetative growth phase of the life cycle in which the localization of a protein to the nucleus is decreased during a cellular response to osmotic stress.

Identifier: FYPO:0006743
Synonyms: decreased protein localisation to nucleus during cellular response to osmotic stress; decreased protein localization to nucleus during cellular response to osmotic stress during vegetative growth; decreased protein localization to nucleus during osmotic stress; reduced protein localization to nucleus during cellular response to osmotic stress
Parent terms: is a decreased protein localization to nucleus during vegetative growth

Genes whose perturbation gives this phenotype (1):
- crm1 (karyopherin/importin beta family nuclear export signal receptor Crm1): crm1-467 (amino_acid_mutation, Not assayed or wild type, microscopy) PMID:29900664
